Organism: Homo sapiens
Source: Harmonizome dataset DisGeNET Gene-Disease Associations
Set type: disease
Association: gene-disease associations curated from genetic association studies
Measurement: genetic association by data aggregation from genome-wide association and other genetic association studies

Genes (126):
ABCB6 ACTB ACTG1 ALDH1A3 ALDH7A1 ALG2 ALX3 ATOH7 ATXN7 B4GALT7 BCL6 BCOR BMP4 BMP7 BMPR1A BRPF1 C12orf57 C3AR1 CASK CC2D2A CDON CEP290 CHD7 COL4A5 CREBBP
CRYAA CYP1B1 DPYD ELP4 EP300 ESCO2 FADD FFAR4 FGF3 FIBP FKRP FKTN FOXC1 FOXE3 FOXF1 FZD5 GDF3 GDF6 GJA8 GMPPB HDAC1 HMGB3 HMX1 HRAS IPO13
KDM6A KIF21A KMT2D KRAS LAMB1 LARGE1 LCP1 MAB21L2 MAF MED13L MITF NDP NRAS OLFM2 OTX2 PACS1 PAFAH1B1 PAX2 PAX6 PDE6D PIGL POLR1C POLR1D POMGNT1 POMK
POMT1 POMT2 POR PQBP1 PTPN11 PUF60 RAP1A RAP1B RARA RARB RAX RBP4 RNF2 RPGRIP1L SALL2 SALL4 SCRIB SIX6 SLBP SMCHD1 SMO SNAP25 SOX11 SOX2 SPINT2
SRD5A3 STRA6 TBC1D23 TBR1 TBX2 TBX22 TCHP TENM3 TFAP2A TGFB2 TMEM138 TMEM237 TMEM67 TMX3 TP53 TWF1 USO1 VAX1 VSX2 WASHC5 WDR11 WDR35 WDR37 YAP1 ZEB2
ZNF462

Set: Congenital Ocular Coloboma (Disorder)
Link: https://www.disgenet.org/browser/0/1/0/C0009363
